# abnormal thyroid hormone metabolic process

Organism: Xenopus laevis
Source: Xenbase phenotype annotations

Abnormal thyroid hormone metabolic process.

Genes whose perturbation gives this phenotype (1):
- thra.L (thyroid hormone receptor alpha L homeolog): DNA injection PMID:12761852

Identifier: XPO:0141785
